peripheral nervous system development
Danio rerio, ZFIN single-gene phenotypes, by affected structure or process

The process whose specific outcome is the progression of the peripheral nervous system over time, from its formation to the mature structure. The peripheral nervous system is one of the two major divisions of the nervous system. Nerves in the PNS connect the central nervous system (CNS) with sensory organs, other organs, muscles, blood vessels and glands.

Identifier: GO:0007422
Parent terms: is a system development; is a animal gross anatomical part developmental process; part of nervous system development
Child terms with annotated genes: Schwann cell differentiation (11); peripheral nervous system neuron differentiation (6)
Aspect: biological process

Genes whose perturbation gives this phenotype (6):
- foxd3 (forkhead box D3): (disrupted) foxd3<zdf10/zdf10> ZDB-PUB-090518-13
- fscn1a (fascin actin-bundling protein 1a): (process quality) w37Tg + MO1-fscn1a + MO4-tp53 ZDB-PUB-161224-16
- nrg1 (neuregulin 1): (disrupted) WT + MO2-nrg1 ZDB-PUB-080707-10
- nrg2a (neuregulin 2a): (disrupted) WT + MO1-nrg2a ZDB-PUB-080707-10
- tdgf1 (teratocarcinoma-derived growth factor 1): (disrupted) tdgf1<tz257/tz257> ZDB-PUB-070122-31
- tfap2a (transcription factor AP-2 alpha): (disrupted) tfap2a<ts213/ts213> ZDB-PUB-090518-13

Further genes annotated to more specific terms (16):
- ttn.2 (titin, tandem duplicate 2)
- dpysl3 (dihydropyrimidinase like 3)
- rtn4r (reticulon 4 receptor)
- tuba8l3 (tubulin, alpha 8 like 3)
- nkx2.2a (NK2 homeobox 2a)
- isl1a (ISL LIM homeobox 1a)
- ndrg4 (NDRG family member 4)
- bace1 (beta-secretase 1)
- slc25a17 (solute carrier family 25 member 17)
- pard3ab (par-3 family cell polarity regulator alpha, b)
- sec63 (SEC63 homolog, protein translocation regulator)
- sox10 (SRY-box transcription factor 10)
- lpin1a (lipin 1a)
- adgrg6 (adhesion G protein-coupled receptor G6)
- rtn4a (reticulon 4a)
- sema3d (sema domain, immunoglobulin domain (Ig), short basic domain, secreted, (semaphorin) 3D)
